TET2 (tet methylcytosine dioxygenase 2)
Homo sapiens, ChEA3 tissue library, prostate

Content: genes co-expressed with the factor in samples of this tissue

Co-expressed genes (300):
INO80D, MBD5, ZNF493, UBN2, HOOK3, BLTP1, SHPRH, REL, ARID1B, POU5F2, CFLAR, USP34, PHC3, ATAD2B, INTS6, SMG1, ZNF562, TIGD1, MYO9A, REV3L, LRRTM2, BAZ2B, CPLANE1, ZNF292, B4GALNT2,
USF3, ATXN7, SMAD2, AFF1, RGPD5, PLEKHA5, RGPD6, KIAA0825, VPS13C, UTY, ELF2, TNRC6B, NKTR, ALPK1, N4BP2L2, RC3H1, ERVW-1, CHD9, TBCK, NOPCHAP1, HLA-DQA1, CCSER1, BRAF, ZNF431, CENPC,
ANKRD36, ZNF506, PARP8, RORA, LPP, RP11-274B21.1, ZNF587B, ZNF621, CCDC125, FAM241A, CARINH, GOLGB1, ZNF280D, RUFY3, ZNF708, TEX9, CRYBG3, TAB3, FGF13, GCC2, CDKL5, MDM4, WDFY3, NOTCH2NLA, KMT2C,
ATXN3, AGO3, ASH1L, MPDZ, ZFP14, ZBTB20, ABCA5, NFAT5, LRP2BP, FRK, ZNF141, ZNF333, AKR1B15, SECISBP2, CLASP2, HELB, GK5, LRCH3, DOP1A, SMG1P1, FAM47E, TVP23C, BRWD1, RPAP2, PHF3,
ABI2, KRABD5, ZNF233, ASPA, SBF2, ZNF507, ZNF483, ZNF224, ZNF407, AC073333.1, ZNF417, LHFPL5, CC2D2A, ATXN1, ALMS1, KLF8, SPDYE16, GOLGA4, KMT2A, SPATA6L, LRRN3, FBXL20, FSIP2, SETD2, ATF7IP,
ARL17B, CCDC66, MPV17L, RP11-124L9.2, CREBRF, EFHC1, NXNL2, ZNF814, MACF1, DMTF1, PARD3B, RBM47, SOS1, FER, CA5B, LATS1, XRN1, ZNF470, RABGAP1L, SLMAP, MRTFB, PAPPA, PHACTR2, ZSCAN30, NPIPB4,
ZNF841, ZNF445, KANSL1L, THADA, RASGEF1B, PIKFYVE, DDX17, RP11-9J18.1, OLA1P3, KYNU, ZNF667, ZNF704, RP11-226E21.4, ZNF37BP, ATP9B, ADAM32, SMG1P3, NHLRC2, ICA1L, EPC1, ZNF721, ABCA9, AC092881.1, ACOT11, ZNF264,
TCAF2, SPATA31G1, ZNF451, RALGAPA1, RP11-437B10.1, BIRC6, ALG11, INTU, CLN5, CYB5R4, NPHP3, ZNF37A, DPY19L3, WTIP, AHI1, SYTL4, UTRN, AAK1, ABCA6, CCDC122, ZNF440, USP53, EFCAB13, TIAM2, GOLGA2P5,
AL023806.1, PBX1, GPATCH2L, TMEM106B, MED28, KLRD1, KANSL1, C12orf76, NIPBL, APOL4, SFT2D2, ZNF891, ITK, MIPOL1, ZNF587, ZNF782, CHD2, RAPGEF2, DDHD1, CSPG4P12, PREX2, CLEC2D, PDE6A, ZDHHC15, RICTOR,
MTMR10, PLA2R1, NEDD4, TPH2, TAS2R30, FNTA, ZNF26, AC024560.3, C4BPB, WDPCP, ZNF586, RP11-455G16.1, TYW5, ZNF519, CACNB4, ATXN7L1, AKAP19, ZKSCAN8, DYNAP, MCM9, MAGI2, ACSM2A, TSHZ2, AC109486.1, ZNF529,
WDR27, BPTF, DMXL1, MYORG, EFCAB6, PPIP5K2, ARIH1, N4BP2, CFAP44, RP11-453N18.1, SMAD4, ZKSCAN1, SHC4, ZNF91, ANKRD36B, CTD-2554C21.2, SLFN12L, ZNF33A, CAPS2, PCDHA4, AC009060.1, COBLL1, ZNF571, ZNF528, BBIP1,
RP11-1023L17.1, TMEM212, ZNF670-ZNF695, RP11-188C12.2, POC1B, TRIM38, HLA-L, SCAF8, ANKLE1, ARHGAP15, KPNA5, MAP3K2, AMN1, ZNF793, ODF2L, LRRC37A3, PTCHD1, ZNF611, SENP6, KATNAL2, DENND4A, SYNE2, ARHGAP12, ATM, GARRE1
